Disease: cone-rod dystrophy 22
Species: Rattus norvegicus
Database: Alliance of Genome Resources disease annotations
Description: A cone-rod dystrophy that is characterized by loss of central vision due to cone photoreceptor degeneration, with onset of symptoms ranging from the first to fifth decades of life and that has material basis in homozygous mutation in the TLCD3B gene on chromosome 16p11.
Identifier: DOID:0081448
Synonyms: CORD22
Parent terms: is a cone-rod dystrophy; is a autosomal recessive disease
Evidence codes: IEA electronic annotation

Associated genes (1):
- Tlcd3b (TLC domain containing 3B): implicated via orthology, IEA based on TLCD3B (Hsa), Tlcd3b (Mmu)
